Organism: Homo sapiens
Source: DisGeNET, all sources
Class: Disease or Syndrome

Score 0.3 or more (2):
CYB5R3, CYB5A

Score below 0.1, mostly text-mined (4):
- DECR1 (2,4-dienoyl-CoA reductase 1)
- DLD (dihydrolipoamide dehydrogenase)
- HBB (hemoglobin subunit beta)
- HBG2 (hemoglobin subunit gamma 2)

Disease: Congenital Methemoglobinemia
UMLS: C0272087
